Gene list: protein-cysteine S-acyltransferase activity (GO:0019707)
Species: Danio rerio
Database: FishEnrichr library GO Molecular Function 2018
Set type: genes annotated to a Gene Ontology molecular function

Genes (25):
- golga7 (golgin A7)
- golga7ba (golgin A7 family, member Ba)
- golga7bb (golgin A7 family, member Bb)
- zdhhc1 (zDHHC palmitoyltransferase 1)
- zdhhc12a (zDHHC palmitoyltransferase 12a)
- zdhhc12b (zDHHC palmitoyltransferase 12b)
- zdhhc14 (zDHHC palmitoyltransferase 14)
- zdhhc15a (zDHHC palmitoyltransferase 15a)
- zdhhc15b (zDHHC palmitoyltransferase 15b)
- zdhhc18b (zDHHC palmitoyltransferase 18b)
- zdhhc2 (zDHHC palmitoyltransferase 2)
- zdhhc20a (zDHHC palmitoyltransferase 20a)
- zdhhc20b (zDHHC palmitoyltransferase 20b)
- zdhhc21 (zDHHC palmitoyltransferase 21)
- zdhhc22 (zDHHC palmitoyltransferase 22)
- zdhhc23a (zDHHC palmitoyltransferase 23a)
- zdhhc23b (zDHHC palmitoyltransferase 23b)
- zdhhc24 (zDHHC palmitoyltransferase 24)
- zdhhc3a (zDHHC palmitoyltransferase 3a)
- zdhhc3b (zDHHC palmitoyltransferase 3b)
- zdhhc4 (zDHHC palmitoyltransferase 4)
- zdhhc6 (zDHHC palmitoyltransferase 6)
- zdhhc7 (zDHHC palmitoyltransferase 7)
- zdhhc9 (zDHHC palmitoyltransferase 9)
- zgc:77880 (zgc:77880)
